Organism: Mus musculus
Source: MSigDB 2026.2.Mm, GO molecular function

Members (131):
- Gm1110 (predicted gene 1110)
- Il1rap (interleukin 1 receptor accessory protein)
- Chil4 (chitinase-like 4)
- Lyzl6 (lysozyme-like 6)
- Lctl (lactase-like)
- Il1rapl1 (interleukin 1 receptor accessory protein-like 1)
- Ovgp1 (oviductal glycoprotein 1)
- Macrod1 (mono-ADP ribosylhydrolase 1)
- Fuca1 (fucosidase, alpha-L- 1, tissue)
- Man1c1 (mannosidase, alpha, class 1C, member 1)
- Spaca5 (sperm acrosome associated 5)
- Sis (sucrase isomaltase)
- Chia1 (chitinase, acidic 1)
- Lyg2 (lysozyme G-like 2)
- Hexd (hexosaminidase D)
- Klb (klotho beta)
- Edem3 (ER degradation enhancer, mannosidase alpha-like 3)
- Bst1 (bone marrow stromal cell antigen 1)
- Lyz3 (lysozyme 3)
- Gba2 (glucosidase beta 2)
- Cln5 (ceroid-lipofuscinosis, neuronal 5)
- Hyal1 (hyaluronoglucosaminidase 1)
- Il18r1 (interleukin 18 receptor 1)
- Kl (klotho)
- Smug1 (single-strand selective monofunctional uracil DNA glycosylase)
- Man2a2 (mannosidase 2, alpha 2)
- Amy2a5 (amylase 2a5)
- Adprh (ADP-ribosylarginine hydrolase)
- Engase (endo-beta-N-acetylglucosaminidase)
- Neu2 (neuraminidase 2)
- Il1r1 (interleukin 1 receptor, type I)
- Man2c1 (mannosidase, alpha, class 2C, member 1)
- Neu1 (neuraminidase 1)
- Gba1 (glucosylceramidase beta 1)
- Lyz2 (lysozyme 2)
- Chil5 (chitinase-like 5)
- Adprhl1 (ADP-ribosylhydrolase like 1)
- Fuca2 (fucosidase, alpha-L- 2, plasma)
- Manba (mannosidase, beta A, lysosomal)
- Ganab (alpha glucosidase 2 alpha neutral subunit)
- Galc (galactosylceramidase)
- Glb1l (galactosidase, beta 1-like)
- Hyal3 (hyaluronoglucosaminidase 3)
- Agl (amylo-1,6-glucosidase, 4-alpha-glucanotransferase)
- Gaa (glucosidase, alpha, acid)
- Man1b1 (mannosidase, alpha, class 1B, member 1)
- Cemip2 (cell migration inducing hyaluronidase 2)
- Manea (mannosidase, endo-alpha)
- Naga (N-acetyl galactosaminidase, alpha)
- Amy2a1 (amylase 2a1)
- Abhd10 (abhydrolase domain containing 10)
- Lyz1 (lysozyme 1)
- Man2b2 (mannosidase 2, alpha B2)
- Hyal4 (hyaluronoglucosaminidase 4)
- Neil1 (nei endonuclease VIII-like 1 (E. coli))
- Il18rap (interleukin 18 receptor accessory protein)
- Hpse (heparanase)
- Mbd4 (methyl-CpG binding domain protein 4)
- Qng1 (Q-nucleotide N-glycosylase 1)
- Spaca3 (sperm acrosome associated 3)
- Mpg (N-methylpurine-DNA glycosylase)
- Myorg (myogenesis regulating glycosidase (putative))
- Lalba (lactalbumin, alpha)
- Neu4 (sialidase 4)
- Hyal6 (hyaluronoglucosaminidase 6)
- Hexb (hexosaminidase B)
- Neu3 (neuraminidase 3)
- Art2b (ADP-ribosyltransferase 2b)
- Hyal5 (hyaluronoglucosaminidase 5)
- Man1a (mannosidase 1, alpha)
- Glb1l2 (galactosidase, beta 1-like 2)
- Dctd (dCMP deaminase)
- Sarm1 (sterile alpha and HEAT/Armadillo motif containing 1)
- Mutyh (mutY DNA glycosylase)
- Oga (O-GlcNAcase)
- Chil3 (chitinase-like 3)
- Treh (trehalase (brush-border membrane glycoprotein))
- Otogl (otogelin-like)
- Nagpa (N-acetylglucosamine-1-phosphodiester alpha-N-acetylglucosaminidase)
- Mogs (mannosyl-oligosaccharide glucosidase)
- Amy1 (amylase 1, salivary)
- Gne (glucosamine (UDP-N-acetyl)-2-epimerase/N-acetylmannosamine kinase)
- Naglu (alpha-N-acetylglucosaminidase (Sanfilippo disease IIIB))
- Cd38 (CD38 antigen)
- Gm2a (GM2 ganglioside activator protein)
- Pcna (proliferating cell nuclear antigen)
- Hyal2 (hyaluronoglucosaminidase 2)
- Edem1 (ER degradation enhancer, mannosidase alpha-like 1)
- Oard1 (O-acyl-ADP-ribose deacylase 1)
- Lct (lactase)
- Man2b1 (mannosidase 2, alpha B1)
- Lyg1 (lysozyme G-like 1)
- Cemip (cell migration inducing protein, hyaluronan binding)
- Lyzl4 (lysozyme-like 4)
- Glb1l3 (galactosidase, beta 1 like 3)
- Ganc (glucosidase, alpha; neutral C)
- Il1rl2 (interleukin 1 receptor-like 2)
- Ung (uracil DNA glycosylase)
- Man2a1 (mannosidase 2, alpha 1)
- Maneal (mannosidase, endo-alpha-like)
- Pgghg (protein glucosylgalactosylhydroxylysine glucosidase)
- Fam118b
- Chit1 (chitinase 1)
- Parg (poly (ADP-ribose) glycohydrolase)
- Gbe1 (1,4-alpha-glucan branching enzyme 1)
- Il1rl1 (interleukin 1 receptor-like 1)
- Edem2 (ER degradation enhancer, mannosidase alpha-like 2)
- Hexa (hexosaminidase A)
- Lyzl1 (lysozyme-like 1)
- Ogg1 (8-oxoguanine DNA-glycosylase 1)
- Il1rapl2 (interleukin 1 receptor accessory protein-like 2)
- Man1a2 (mannosidase, alpha, class 1A, member 2)
- Macrod2 (mono-ADP ribosylhydrolase 2)
- Art5 (ADP-ribosyltransferase 5)
- Gla (galactosidase, alpha)
- Ctbs (chitobiase)
- Mgam (maltase-glucoamylase)
- Spam1 (sperm adhesion molecule 1)
- Chil6 (chitinase-like 6)
- Nthl1 (nth (endonuclease III)-like 1 (E.coli))
- Idua (iduronidase, alpha-L)
- Glb1 (galactosidase, beta 1)
- Dnph1 (2'-deoxynucleoside 5'-phosphate N-hydrolase 1)
- Neil2 (nei like 2 (E. coli))
- Adprs (ADP-ribosylserine hydrolase)
- Tdg (thymine DNA glycosylase)
- Otog (otogelin)
- Neil3 (nei like 3 (E. coli))
- Hpse2 (heparanase 2)
- Gusb (glucuronidase, beta)
- Ugt1a6a (UDP glucuronosyltransferase 1 family, polypeptide A6A)

Set: GOMF_HYDROLASE_ACTIVITY_ACTING_ON_GLYCOSYL_BONDS
hydrolase activity, acting on glycosyl bonds
Exact source: GO:0016798
